Organism: Mus musculus
Source: Mouse Genome Informatics, Mammalian Phenotype annotations of single-gene genotypes
Further genes annotated only to more specific terms: 631

Genes whose perturbation gives this phenotype (331):
- Vps4a (vacuolar protein sorting 4A): Vps4a<tm1b(EUCOMM)Hmgu>/Vps4a<tm1b(EUCOMM)Hmgu>
- Coq6: Coq6<tm1b(EUCOMM)Hmgu>/Coq6<tm1b(EUCOMM)Hmgu>
- Bcl9l: Bcl9l<em1(IMPC)Bay>/Bcl9l<+>
- Axin2: Axin2<tm1b(KOMP)Wtsi>/Axin2<tm1b(KOMP)Wtsi>
- Gata2: Gata2<tm1b(KOMP)Wtsi>/Gata2<+>; Gata2<tm1b(KOMP)Wtsi>/Gata2<tm1b(KOMP)Wtsi>
- Zdhhc16: Zdhhc16<tm1b(EUCOMM)Hmgu>/Zdhhc16<tm1b(EUCOMM)Hmgu>
- Slc7a7: Slc7a7<em1(IMPC)Bay>/Slc7a7<em1(IMPC)Bay>
- Nosip: Nosip<em1(IMPC)Tcp>/Nosip<em1(IMPC)Tcp>
- L3mbtl3: L3mbtl3<em2(IMPC)Tcp>/L3mbtl3<em2(IMPC)Tcp>
- Wdcp: Wdcp<em1(IMPC)Bay>/Wdcp<em1(IMPC)Bay>
- Uqcc3: Uqcc3<em1(IMPC)Bay>/Uqcc3<em1(IMPC)Bay>
- Cox7c: Cox7c<tm1b(KOMP)Mbp>/Cox7c<tm1b(KOMP)Mbp>
- B3galnt2: B3galnt2<em1(IMPC)J>/B3galnt2<em1(IMPC)J>
- Bcl7a: Bcl7a<tm1b(EUCOMM)Wtsi>/Bcl7a<tm1b(EUCOMM)Wtsi>
- Trappc4 (trafficking protein particle complex 4): Trappc4<em1(IMPC)Bay>/Trappc4<+>
- Pibf1: Pibf1<tm1.1(KOMP)Vlcg>/Pibf1<tm1.1(KOMP)Vlcg>
- Rrp8: Rrp8<tm1.1(KOMP)Vlcg>/Rrp8<tm1.1(KOMP)Vlcg>
- Atp13a1: Atp13a1<em1(IMPC)Tcp>/Atp13a1<em1(IMPC)Tcp>; Atp13a1<em1(IMPC)Tcp>/Atp13a1<+>
- Wdr45b: Wdr45b<em1(IMPC)Bay>/Wdr45b<em1(IMPC)Bay>
- Tbc1d32: Tbc1d32<em1(IMPC)J>/Tbc1d32<em1(IMPC)J>
- Wnt3: Wnt3<tm1Brd>/Wnt3<tm1Brd> PMID:10431240
- Sptlc1: Sptlc1<em1(IMPC)Bay>/Sptlc1<+>
- Hyls1: Hyls1<em1(IMPC)Tcp>/Hyls1<em1(IMPC)Tcp>
- Ddx18: Ddx18<em1(IMPC)Bay>/Ddx18<+>
- Bltp1: Bltp1<tm1b(EUCOMM)Hmgu>/Bltp1<tm1b(EUCOMM)Hmgu>
- Prkar1a: Prkar1a<tm1Gsm>/Prkar1a<tm1Gsm> PMID:12004056
- Srsf5: Srsf5<em1(IMPC)J>/Srsf5<em1(IMPC)J>
- Eprs1: Eprs1<tm1b(EUCOMM)Hmgu>/Eprs1<+>
- Ints10: Ints10<tm1b(KOMP)Wtsi>/Ints10<tm1b(KOMP)Wtsi>
- Ndel1 (nudE neurodevelopment protein 1 like 1): Ndel1<tm1b(KOMP)Wtsi>/Ndel1<tm1b(KOMP)Wtsi>
- Rsf1: Rsf1<tm1b(EUCOMM)Wtsi>/Rsf1<tm1b(EUCOMM)Wtsi>
- Gnpda1: Gnpda1<tm1b(KOMP)Mbp>/Gnpda1<tm1b(KOMP)Mbp>
- Atp6v0e2 (ATPase, H+ transporting, lysosomal V0 subunit E2): Atp6v0e2<em1(IMPC)Bay>/Atp6v0e2<em1(IMPC)Bay>
- Tnnc1 (troponin C, cardiac/slow skeletal): Tnnc1<em1(IMPC)J>/Tnnc1<+>
- Ipo9: Ipo9<em1(IMPC)Bay>/Ipo9<em1(IMPC)Bay>
- Lmbrd1: Lmbrd1<tm1b(EUCOMM)Hmgu>/Lmbrd1<+>
- Smg9: Smg9<em1(IMPC)J>/Smg9<+>; Smg9<em1(IMPC)J>/Smg9<em1(IMPC)J>
- Ckap5: Ckap5<tm2b(EUCOMM)Hmgu>/Ckap5<+>
- Pcsk5: Pcsk5<tm1b(KOMP)Mbp>/Pcsk5<tm1b(KOMP)Mbp>
- C2cd3: C2cd3<em1(IMPC)Tcp>/C2cd3<em1(IMPC)Tcp>
- Dis3l2: Dis3l2<em1(IMPC)Bay>/Dis3l2<em1(IMPC)Bay>
- Lrp1: Lrp1<tm1.1(KOMP)Wtsi>/Lrp1<tm1.1(KOMP)Wtsi>
- Zc3h13: Zc3h13<em1(IMPC)J>/Zc3h13<em1(IMPC)J>
- Ubap2l: Ubap2l<em1(IMPC)Bay>/Ubap2l<em1(IMPC)Bay>
- Myo1h (myosin 1H): Myo1h<tm1b(KOMP)Wtsi>/Myo1h<tm1b(KOMP)Wtsi>
- Mdh2: Mdh2<em1(IMPC)Bay>/Mdh2<em1(IMPC)Bay>
- Papola: Papola<em1(IMPC)J>/Papola<em1(IMPC)J>
- Ift54: Traf3ip1<em1(IMPC)Bay>/Traf3ip1<em1(IMPC)Bay>
- Srsf6: Srsf6<em1(IMPC)J>/Srsf6<em1(IMPC)J>
- Amt: Amt<em1(IMPC)Tcp>/Amt<em1(IMPC)Tcp>
- Rad9a: Rad9a<tm1.1(KOMP)Wtsi>/Rad9a<tm1.1(KOMP)Wtsi>
- Mccc1: Mccc1<em1(IMPC)Bay>/Mccc1<em1(IMPC)Bay>
- Tm2d1: Tm2d1<em1(IMPC)Bay>/Tm2d1<+>; Tm2d1<em1(IMPC)Bay>/Tm2d1<em1(IMPC)Bay>
- Slc36a1: Slc36a1<em1(IMPC)Tcp>/Slc36a1<em1(IMPC)Tcp>
- Prdm1: Prdm1<em1(IMPC)Bay>/Prdm1<+>
- Calu: Calu<em1(IMPC)Tcp>/Calu<em1(IMPC)Tcp>
- Dpf2: Dpf2<tm1b(EUCOMM)Hmgu>/Dpf2<tm1b(EUCOMM)Hmgu>
- Jup: Jup<tm1.1(KOMP)Vlcg>/Jup<tm1.1(KOMP)Vlcg>
- Ubxn7: Ubxn7<tm1b(EUCOMM)Wtsi>/Ubxn7<tm1b(EUCOMM)Wtsi>
- Pcgf1 (polycomb group ring finger 1): Pcgf1<tm1.1(KOMP)Vlcg>/Pcgf1<tm1.1(KOMP)Vlcg>
- Hnrnpab: Hnrnpab<tm2b(EUCOMM)Hmgu>/Hnrnpab<tm2b(EUCOMM)Hmgu>
- Tedc1: Tedc1<em1(IMPC)Tcp>/Tedc1<em1(IMPC)Tcp>
- Cacna1s: Cacna1s<tm1.1(KOMP)Vlcg>/Cacna1s<tm1.1(KOMP)Vlcg>
- 1700003F12Rik: 1700003F12Rik<tm1.1(KOMP)Vlcg>/1700003F12Rik<tm1.1(KOMP)Vlcg>
- Ggnbp2: Ggnbp2<tm1b(KOMP)Wtsi>/Ggnbp2<tm1b(KOMP)Wtsi>
- Pptc7: Pptc7<tm1b(EUCOMM)Hmgu>/Pptc7<tm1b(EUCOMM)Hmgu>
- Arhgef12: Arhgef12<tm1b(KOMP)Wtsi>/Arhgef12<+>; Arhgef12<tm1b(KOMP)Wtsi>/Arhgef12<tm1b(KOMP)Wtsi>
- Brd2: Brd2<Gt(RRE050)Byg>/Brd2<+> PMID:19301389
- Slc35b4 (solute carrier family 35, member B4): Slc35b4<tm1.1(KOMP)Vlcg>/Slc35b4<tm1.1(KOMP)Vlcg>; Slc35b4<tm1.1(KOMP)Vlcg>/Slc35b4<+>
- Ly6e: Ly6e<em1(IMPC)Bay>/Ly6e<em1(IMPC)Bay>
- Rttn: Rttn<em1(IMPC)Tcp>/Rttn<em1(IMPC)Tcp>
- Pcgf3: Pcgf3<em1(IMPC)Bay>/Pcgf3<em1(IMPC)Bay>
- Pkm: Pkm<em1(IMPC)Bay>/Pkm<+>
- Romo1 (reactive oxygen species modulator 1): Romo1<em1(IMPC)Kmpc>/Romo1<em1(IMPC)Kmpc>
- Snx3: Snx3<tm1.1(KOMP)Vlcg>/Snx3<tm1.1(KOMP)Vlcg>
- Ptpn12: Ptpn12<tm1b(NCOM)Mfgc>/Ptpn12<+>; Ptpn12<tm1b(NCOM)Mfgc>/Ptpn12<tm1b(NCOM)Mfgc>
- Rmp64: Nepro<tm1.1(KOMP)Vlcg>/Nepro<+>
- Alg8: Alg8<em1(IMPC)J>/Alg8<em1(IMPC)J>
- Nsmce1: Nsmce1<em1(IMPC)Wtsi>/Nsmce1<em1(IMPC)Wtsi>
- Lrrc8a: Lrrc8a<tm1.1(KOMP)Vlcg>/Lrrc8a<tm1.1(KOMP)Vlcg>
- Anapc15: Anapc15<tm1.1(KOMP)Vlcg>/Anapc15<tm1.1(KOMP)Vlcg>
- Rsu1: Rsu1<em1(IMPC)J>/Rsu1<em1(IMPC)J>
- Cdk17: Cdk17<em1(IMPC)J>/Cdk17<em1(IMPC)J>
- Tm9sf2: Tm9sf2<em1(IMPC)Tcp>/Tm9sf2<em1(IMPC)Tcp>
- Psmg1: Psmg1<tm1b(KOMP)Wtsi>/Psmg1<+>
- Kctd15: Kctd15<tm1b(EUCOMM)Wtsi>/Kctd15<tm1b(EUCOMM)Wtsi>
- Flywch1: Flywch1<tm1b(EUCOMM)Hmgu>/Flywch1<tm1b(EUCOMM)Hmgu>
- Gjc1: Gjc1<tm1.1(KOMP)Vlcg>/Gjc1<tm1.1(KOMP)Vlcg>
- Dapk3: Dapk3<tm1b(EUCOMM)Hmgu>/Dapk3<tm1b(EUCOMM)Hmgu>
- Trib1: Trib1<tm1b(KOMP)Wtsi>/Trib1<tm1b(KOMP)Wtsi>
- Tmem131: Tmem131<em1(IMPC)J>/Tmem131<em1(IMPC)J>
- Bmp4: Bmp4<tm1b(EUCOMM)Hmgu>/Bmp4<tm1b(EUCOMM)Hmgu>
- Phip: Phip<em1(IMPC)Tcp>/Phip<em1(IMPC)Tcp>
- Cars2: Cars2<em1(IMPC)Bay>/Cars2<+>; Cars2<em1(IMPC)Bay>/Cars2<em1(IMPC)Bay>
- Ubp1: Ubp1<tm1b(KOMP)Mbp>/Ubp1<tm1b(KOMP)Mbp>
- Cox6b1: Cox6b1<em1(IMPC)Tcp>/Cox6b1<em1(IMPC)Tcp>
- Trf: Trf<em1(IMPC)J>/Trf<em1(IMPC)J>
- Gmps (guanine monophosphate synthetase): Gmps<em1(IMPC)Tcp>/Gmps<+>
- Slc35d1: Slc35d1<tm2b(EUCOMM)Hmgu>/Slc35d1<tm2b(EUCOMM)Hmgu>
- Egr1: Egr1<tm1b(NCOM)Mfgc>/Egr1<tm1b(NCOM)Mfgc>
- Eya4: Eya4<tm1b(KOMP)Wtsi>/Eya4<tm1b(KOMP)Wtsi>
- Mfsd2a: Mfsd2a<tm1b(KOMP)Wtsi>/Mfsd2a<tm1b(KOMP)Wtsi>
- Sfr1: Sfr1<em1(IMPC)Mbp>/Sfr1<em1(IMPC)Mbp>
- Tctn3: Tctn3<em1(IMPC)J>/Tctn3<em1(IMPC)J>
- Kcnj13: Kcnj13<tm1b(KOMP)Wtsi>/Kcnj13<tm1b(KOMP)Wtsi>
- Alg10: Alg10b<tm1.1(KOMP)Vlcg>/Alg10b<tm1.1(KOMP)Vlcg>
- Rbm48: Rbm48<em1(IMPC)J>/Rbm48<+>
- Slmap: Slmap<em1(IMPC)J>/Slmap<em1(IMPC)J>
- Ino80d: Ino80d<tm1b(EUCOMM)Wtsi>/Ino80d<tm1b(EUCOMM)Wtsi>
- Celf1: Celf1<em1(IMPC)Bay>/Celf1<em1(IMPC)Bay>
- Slc35a3: Slc35a3<em1(IMPC)Bay>/Slc35a3<em1(IMPC)Bay>
- Sufu: Sufu<tm1b(KOMP)Wtsi>/Sufu<tm1b(KOMP)Wtsi>
- Cep295: Cep295<em1(IMPC)Bay>/Cep295<em1(IMPC)Bay>
- Ndufaf8: Ndufaf8<em1(IMPC)Bay>/Ndufaf8<em1(IMPC)Bay>; Ndufaf8<em1(IMPC)Bay>/Ndufaf8<+>
- Adamts9: Adamts9<tm1b(KOMP)Wtsi>/Adamts9<+>
- Kif1b: Kif1b<tm1b(KOMP)Wtsi>/Kif1b<tm1b(KOMP)Wtsi>
- Cdan1: Cdan1<tm1b(KOMP)Wtsi>/Cdan1<+>
- Ddx31: Ddx31<em1(IMPC)J>/Ddx31<em1(IMPC)J>
- Tdo2: Tdo2<tm1b(KOMP)Mbp>/Tdo2<tm1b(KOMP)Mbp>
- Klf16: Klf16<em1(IMPC)J>/Klf16<em1(IMPC)J>
- Gpaa1: Gpaa1<em1(IMPC)Bay>/Gpaa1<+>
- Gys1 (glycogen synthase 1, muscle): Gys1<em1(IMPC)Bay>/Gys1<em1(IMPC)Bay>
- Alg6: Alg6<em1(IMPC)Tcp>/Alg6<em1(IMPC)Tcp>
- Lrp12: Lrp12<em1(IMPC)Bay>/Lrp12<+>
- Rbm45 (RNA binding motif protein 45): Rbm45<em1(IMPC)J>/Rbm45<em1(IMPC)J>
- Brat1 (BRCA1-associated ATM activator 1): Brat1<em1(IMPC)Bay>/Brat1<+>; Brat1<em1(IMPC)Bay>/Brat1<em1(IMPC)Bay>
- Ilk: Ilk<tm1.1(KOMP)Vlcg>/Ilk<+>
- Psph (phosphoserine phosphatase): Psph<tm1.1(KOMP)Vlcg>/Psph<tm1.1(KOMP)Vlcg>
- Gna13: Gna13<tm1b(KOMP)Wtsi>/Gna13<tm1b(KOMP)Wtsi>
- Arih2: Arih2<tm1.1(KOMP)Vlcg>/Arih2<tm1.1(KOMP)Vlcg>; Arih2<tm1.1(KOMP)Vlcg>/Arih2<+>
- Rfc1: Rfc1<tm1b(KOMP)Mbp>/Rfc1<+>
- Ppp1r35: Ppp1r35<tm1.1(KOMP)Vlcg>/Ppp1r35<tm1.1(KOMP)Vlcg>
- Slc30a9: Slc30a9<em1(IMPC)Bay>/Slc30a9<em1(IMPC)Bay>; Slc30a9<em1(IMPC)Bay>/Slc30a9<+>
- Ndufs2 (NADH:ubiquinone oxidoreductase core subunit S2): Ndufs2<em1(IMPC)Tcp>/Ndufs2<+>
- Pik3c2a: Pik3c2a<tm1b(EUCOMM)Hmgu>/Pik3c2a<tm1b(EUCOMM)Hmgu>
- Fgf15: Fgf15<tm1.1(KOMP)Vlcg>/Fgf15<tm1.1(KOMP)Vlcg>
- Aph1a: Aph1a<tm1b(KOMP)Mbp>/Aph1a<tm1b(KOMP)Mbp>
- Dnmt3a: Dnmt3a<tm1b(KOMP)Wtsi>/Dnmt3a<tm1b(KOMP)Wtsi>
- Hmg20a: Hmg20a<em1(IMPC)J>/Hmg20a<em1(IMPC)J>
- Fgd1: Fgd1<em1(IMPC)Tcp>/Y
- Acat2 (acetyl-Coenzyme A acetyltransferase 2): Acat2<tm1b(KOMP)Wtsi>/Acat2<tm1b(KOMP)Wtsi>
- Shh: Shh<Dsh>/Shh<Dsh> PMID:8270769
- Tusc3: Tusc3<em1(IMPC)J>/Tusc3<em1(IMPC)J>
- Wdr91: Wdr91<em1(IMPC)J>/Wdr91<em1(IMPC)J>
- Shmt2: Shmt2<em1(IMPC)Bay>/Shmt2<em1(IMPC)Bay>
- Nabp2: Nabp2<tm1b(KOMP)Wtsi>/Nabp2<tm1b(KOMP)Wtsi>
- Ndufs7: Ndufs7<tm1b(EUCOMM)Hmgu>/Ndufs7<tm1b(EUCOMM)Hmgu>
- St14: St14<tm1.1(KOMP)Vlcg>/St14<tm1.1(KOMP)Vlcg>
- Cramp1: Cramp1<em1(IMPC)Bay>/Cramp1<em1(IMPC)Bay>
- Med28: Med28<tm1.1(KOMP)Vlcg>/Med28<+>
- Slk: Slk<em1(IMPC)Bay>/Slk<+>
- Rnf31 (ring finger protein 31): Rnf31<tm1b(KOMP)Wtsi>/Rnf31<+>; Rnf31<tm1b(KOMP)Wtsi>/Rnf31<tm1b(KOMP)Wtsi>
- Cdk20: Cdk20<em1(IMPC)Bay>/Cdk20<em1(IMPC)Bay>
- Irx1: Irx1<tm1.1(KOMP)Vlcg>/Irx1<tm1.1(KOMP)Vlcg>
- Arid3a: Arid3a<tm1b(KOMP)Wtsi>/Arid3a<tm1b(KOMP)Wtsi>
- Dync2i1: Dync2i1<em1(IMPC)Tcp>/Dync2i1<em1(IMPC)Tcp>
- Atg7 (autophagy related 7): Atg7<em1(IMPC)Ccpcz>/Atg7<em1(IMPC)Ccpcz>
- Itpr1: Itpr1<tm1.1(NCOM)Mfgc>/Itpr1<tm1.1(NCOM)Mfgc>
- Cct5: Cct5<em1(IMPC)Tcp>/Cct5<+>
- Plod2: Plod2<em1(IMPC)J>/Plod2<em1(IMPC)J>; Plod2<em1(IMPC)J>/Plod2<+>
- Ola1: Ola1<em1(IMPC)Bay>/Ola1<em1(IMPC)Bay>
- Tbx4: Tbx4<tm4b(EUCOMM)Wtsi>/Tbx4<tm4b(EUCOMM)Wtsi>
- Sash1: Sash1<em1(IMPC)Bay>/Sash1<+>; Sash1<em1(IMPC)Bay>/Sash1<em1(IMPC)Bay>
- Ckap4: Ckap4<tm1b(EUCOMM)Hmgu>/Ckap4<tm1b(EUCOMM)Hmgu>
- Thoc6: Thoc6<em5(IMPC)Tcp>/Thoc6<em5(IMPC)Tcp>
- Slc25a1: Slc25a1<tm1b(EUCOMM)Wtsi>/Slc25a1<tm1b(EUCOMM)Wtsi>; Slc25a1<em1(IMPC)Kmpc>/Slc25a1<em1(IMPC)Kmpc>
- Pgm1: Pgm1<em1(IMPC)J>/Pgm1<em1(IMPC)J>
- Sec24b (SEC24 homolog B, COPII coat complex component): Sec24b<Y613X>/Sec24b<Y613X> PMID:19966784; Sec24b<em1(IMPC)Tcp>/Sec24b<em1(IMPC)Tcp>
- Tmem100: Tmem100<tm1e.1(KOMP)Wtsi>/Tmem100<+>; Tmem100<tm1e.1(KOMP)Wtsi>/Tmem100<tm1e.1(KOMP)Wtsi>
- Ube3b: Ube3b<em1(IMPC)Bay>/Ube3b<em1(IMPC)Bay>
- Cep83: Cep83<tm1.1(KOMP)Vlcg>/Cep83<tm1.1(KOMP)Vlcg>
- Exoc3l2: Exoc3l2<em1(IMPC)J>/Exoc3l2<em1(IMPC)J>
- Clec16a: Clec16a<em1(IMPC)J>/Clec16a<em1(IMPC)J>
- Lama5: Lama5<Gt1Jhm>/Lama5<Gt1Jhm> PMID:16365040
- Hmgn2: Hmgn2<tm1b(KOMP)Wtsi>/Hmgn2<tm1b(KOMP)Wtsi>
- Fgf9: Fgf9<tm1b(KOMP)Wtsi>/Fgf9<tm1b(KOMP)Wtsi>
- Nufip2: Nufip2<em1(IMPC)J>/Nufip2<em1(IMPC)J>
- Pex6 (peroxisomal biogenesis factor 6): Pex6<em1(IMPC)Tcp>/Pex6<em1(IMPC)Tcp>; Pex6<em1(IMPC)Bay>/Pex6<em1(IMPC)Bay>
- Memo1 (mediator of cell motility 1): Memo1<tm1b(EUCOMM)Wtsi>/Memo1<tm1b(EUCOMM)Wtsi>
- Nxn: Nxn<tm1b(EUCOMM)Wtsi>/Nxn<tm1b(EUCOMM)Wtsi>; Nxn<em1(IMPC)J>/Nxn<em1(IMPC)J>; Nxn<em1(IMPC)Bay>/Nxn<em1(IMPC)Bay>
- Ubxn2a: Ubxn2a<tm1b(EUCOMM)Hmgu>/Ubxn2a<+>; Ubxn2a<tm1b(EUCOMM)Hmgu>/Ubxn2a<tm1b(EUCOMM)Hmgu>
- Myrf: Myrf<em1(IMPC)Bay>/Myrf<+>; Myrf<em1(IMPC)Bay>/Myrf<em1(IMPC)Bay>
- Ppox: Ppox<em1(IMPC)J>/Ppox<em1(IMPC)J>
- Apc: Apc<Min>/Apc<Min> PMID:7496034
- Zfp462: Zfp462<em1(IMPC)Tcp>/Zfp462<em1(IMPC)Tcp>
- Mapkap1: Mapkap1<tm1b(EUCOMM)Wtsi>/Mapkap1<tm1b(EUCOMM)Wtsi>
- Zfp148: Zfp148<tm1b(EUCOMM)Hmgu>/Zfp148<tm1b(EUCOMM)Hmgu>
- Cgn (cingulin): Cgn<tm1b(KOMP)Wtsi>/Cgn<tm1b(KOMP)Wtsi>
- Mvk: Mvk<em1(IMPC)Tcp>/Mvk<+>
- Pqbp1 (polyglutamine binding protein 1): Pqbp1<em1(IMPC)Tcp>/Y
- Opa1: Opa1<em1(IMPC)Bay>/Opa1<em1(IMPC)Bay>
- Fadd: Fadd<tm1e.1(KOMP)Wtsi>/Fadd<tm1e.1(KOMP)Wtsi>
- Mthfd2: Mthfd2<tm1b(EUCOMM)Wtsi>/Mthfd2<tm1b(EUCOMM)Wtsi>
- Hsd17b4: Hsd17b4<em1(IMPC)Tcp>/Hsd17b4<em1(IMPC)Tcp>
- Wdr59: Wdr59<tm1b(EUCOMM)Wtsi>/Wdr59<tm1b(EUCOMM)Wtsi>
- Zfp91: Zfp91<em1(IMPC)Tcp>/Zfp91<em1(IMPC)Tcp>
- Acvr2a: Acvr2a<tm1.1(KOMP)Vlcg>/Acvr2a<tm1.1(KOMP)Vlcg>
- Ipo4: Ipo4<em1(IMPC)J>/Ipo4<em1(IMPC)J>
- Ppfia1: Ppfia1<em1(IMPC)J>/Ppfia1<em1(IMPC)J>
- Erf: Erf<tm1.1(KOMP)Mbp>/Erf<+>
- Ddx39a: Ddx39a<tm1b(KOMP)Wtsi>/Ddx39a<tm1b(KOMP)Wtsi>
- Cnbp: Cnbp<tm1b(KOMP)Wtsi>/Cnbp<tm1b(KOMP)Wtsi>
- Dbn1: Dbn1<tm1b(KOMP)Wtsi>/Dbn1<tm1b(KOMP)Wtsi>
- Mrap: Mrap<em1(IMPC)Tcp>/Mrap<em1(IMPC)Tcp>
- Myh8: Myh8<em1(IMPC)Tcp>/Myh8<em1(IMPC)Tcp>
- Bcl9: Bcl9<em1(IMPC)Bay>/Bcl9<+>
- Nsmce2: Nsmce2<em1(IMPC)Bay>/Nsmce2<em1(IMPC)Bay>; Nsmce2<em1(IMPC)Bay>/Nsmce2<+>
- Chchd1: Chchd1<tm1.1(KOMP)Vlcg>/Chchd1<tm1.1(KOMP)Vlcg>
- Prdm12: Prdm12<tm2b(EUCOMM)Hmgu>/Prdm12<+>
- Chtf18: Chtf18<tm1b(KOMP)Wtsi>/Chtf18<tm1b(KOMP)Wtsi>
- Rnf4 (ring finger protein 4): Rnf4<em1(IMPC)Ccpcz>/Rnf4<em1(IMPC)Ccpcz>
- Cdk4: Cdk4<tm1b(NCOM)Mfgc>/Cdk4<tm1b(NCOM)Mfgc>
- Elavl1: Elavl1<tm1b(EUCOMM)Hmgu>/Elavl1<tm1b(EUCOMM)Hmgu>
- Septin11: Septin11<em1(IMPC)Tcp>/Septin11<em1(IMPC)Tcp>
- Hibch: Hibch<em1(IMPC)Tcp>/Hibch<em1(IMPC)Tcp>; Hibch<em1(IMPC)Tcp>/Hibch<+>
- Srd5a3: Srd5a3<tm1b(EUCOMM)Wtsi>/Srd5a3<tm1b(EUCOMM)Wtsi>
- Golga7: Golga7<tm1b(KOMP)Wtsi>/Golga7<tm1b(KOMP)Wtsi>
- Lamtor4: Lamtor4<em1(IMPC)Ccpcz>/Lamtor4<em1(IMPC)Ccpcz>
- Chrnb1: Chrnb1<em1(IMPC)Bay>/Chrnb1<em1(IMPC)Bay>
- Inpp5a: Inpp5a<em1(IMPC)Tcp>/Inpp5a<+>; Inpp5a<em1(IMPC)Tcp>/Inpp5a<em1(IMPC)Tcp>
- Myo18a: Myo18a<tm1b(KOMP)Wtsi>/Myo18a<tm1b(KOMP)Wtsi>
- Dhx29: Dhx29<tm1.1(KOMP)Vlcg>/Dhx29<tm1.1(KOMP)Vlcg>
- Actr5: Actr5<tm2b(EUCOMM)Wtsi>/Actr5<tm2b(EUCOMM)Wtsi>
- Vps25: Vps25<tm1.1(KOMP)Vlcg>/Vps25<+>
- Sart3: Sart3<em1(IMPC)Bay>/Sart3<+>
- Kctd3: Kctd3<em1(IMPC)Tcp>/Kctd3<em1(IMPC)Tcp>
- Nobox (NOBOX oogenesis homeobox): Nobox<tm1.1(KOMP)Vlcg>/Nobox<+>
- Pex19: Pex19<em1(IMPC)Bay>/Pex19<em1(IMPC)Bay>
- Chmp7: Chmp7<em1(IMPC)J>/Chmp7<em1(IMPC)J>; Chmp7<em1(IMPC)J>/Chmp7<+>
- Mrpl58: Mrpl58<tm1b(EUCOMM)Hmgu>/Mrpl58<tm1b(EUCOMM)Hmgu>
- Smarcad1 (SNF2 related chromatin remodeling ATPase with DExD box 1): Smarcad1<tm1b(EUCOMM)Hmgu>/Smarcad1<tm1b(EUCOMM)Hmgu>
- Ankrd52: Ankrd52<em1(IMPC)J>/Ankrd52<+>; Ankrd52<em1(IMPC)J>/Ankrd52<em1(IMPC)J>
- Med16: Med16<tm1b(KOMP)Wtsi>/Med16<tm1b(KOMP)Wtsi>; Med16<tm1b(KOMP)Wtsi>/Med16<+>
- Mmachc: Mmachc<tm1.1(NCOM)Mfgc>/Mmachc<tm1.1(NCOM)Mfgc>
- Piezo1: Piezo1<tm1b(KOMP)Wtsi>/Piezo1<+>; Piezo1<tm1b(KOMP)Wtsi>/Piezo1<tm1b(KOMP)Wtsi>
- Asb2: Asb2<tm2b(KOMP)Wtsi>/Asb2<tm2b(KOMP)Wtsi>
- Borcs5 (BLOC-1 related complex subunit 5): Borcs5<em1(IMPC)Bay>/Borcs5<em1(IMPC)Bay>
- B4galt5 (UDP-Gal:betaGlcNAc beta 1,4-galactosyltransferase, polypeptide 5): B4galt5<em1(IMPC)Tcp>/B4galt5<+>; B4galt5<em1(IMPC)Tcp>/B4galt5<em1(IMPC)Tcp>
- Lman2l: Lman2l<em1(IMPC)Bay>/Lman2l<em1(IMPC)Bay>
- Flii: Flii<tm1b(KOMP)Mbp>/Flii<tm1b(KOMP)Mbp>
- Zfp871: Zfp871<tm1b(EUCOMM)Wtsi>/Zfp871<tm1b(EUCOMM)Wtsi>
- Zfp503: Zfp503<em1(IMPC)Mbp>/Zfp503<em1(IMPC)Mbp>
- Ift52: Ift52<em1(IMPC)Bay>/Ift52<+>
- Inpp5e: Inpp5e<tm1.1(KOMP)Vlcg>/Inpp5e<tm1.1(KOMP)Vlcg>
- Fgfr1: Fgfr1<tm1.1(KOMP)Vlcg>/Fgfr1<tm1.1(KOMP)Vlcg>
- Dst: Dst<tm1b(EUCOMM)Wtsi>/Dst<+>
- Nbea: Nbea<em1(IMPC)Bay>/Nbea<em1(IMPC)Bay>
- Cdk8: Cdk8<tm1b(EUCOMM)Hmgu>/Cdk8<tm1b(EUCOMM)Hmgu>
- Adar: Adar<tm1b(EUCOMM)Wtsi>/Adar<tm1b(EUCOMM)Wtsi>
- Rab2a: Rab2a<em2(IMPC)Tcp>/Rab2a<em2(IMPC)Tcp>
- Ptov1: Ptov1<em1(IMPC)Bay>/Ptov1<em1(IMPC)Bay>
- Ino80c: Ino80c<em1(IMPC)J>/Ino80c<em1(IMPC)J>
- Mtf1: Mtf1<tm1b(KOMP)Wtsi>/Mtf1<tm1b(KOMP)Wtsi>
- Cbx4: Cbx4<tm1.1(KOMP)Vlcg>/Cbx4<+>; Cbx4<tm1.1(KOMP)Vlcg>/Cbx4<tm1.1(KOMP)Vlcg>
- Cdc42bpb: Cdc42bpb<em1(IMPC)J>/Cdc42bpb<em1(IMPC)J>; Cdc42bpb<em1(IMPC)J>/Cdc42bpb<+>
- Pdhb: Pdhb<em1(IMPC)Bay>/Pdhb<em1(IMPC)Bay>
- Bmi1: Bmi1<tm1.1(KOMP)Vlcg>/Bmi1<+>; Bmi1<tm1.1(KOMP)Vlcg>/Bmi1<tm1.1(KOMP)Vlcg>
- Asf1a: Asf1a<tm1b(KOMP)Wtsi>/Asf1a<tm1b(KOMP)Wtsi>; Asf1a<tm1b(KOMP)Wtsi>/Asf1a<+>
- Tmem209 (transmembrane protein 209): Tmem209<em1(IMPC)Tcp>/Tmem209<+>; Tmem209<em1(IMPC)Tcp>/Tmem209<em1(IMPC)Tcp>
- Arf4: Arf4<tm1b(KOMP)Wtsi>/Arf4<tm1b(KOMP)Wtsi>
- Trio: Trio<em1(IMPC)H>/Trio<em1(IMPC)H>
- Ate1: Ate1<em1(IMPC)Ccpcz>/Ate1<em1(IMPC)Ccpcz>
- Prpf8: Prpf8<em1(IMPC)Bay>/Prpf8<+>
- Prrc2c: Prrc2c<em1(IMPC)J>/Prrc2c<em1(IMPC)J>
- Orai1: Orai1<tm1b(EUCOMM)Hmgu>/Orai1<tm1b(EUCOMM)Hmgu>
- Ace (angiotensin I converting enzyme): Ace<tm1.1(KOMP)Vlcg>/Ace<+>; Ace<tm1.1(KOMP)Vlcg>/Ace<tm1.1(KOMP)Vlcg>
- Fzr1: Fzr1<tm1.1(KOMP)Vlcg>/Fzr1<tm1.1(KOMP)Vlcg>
- Tmem70: Tmem70<em2(IMPC)Bay>/Tmem70<+>; Tmem70<em2(IMPC)Bay>/Tmem70<em2(IMPC)Bay>
- Pfdn5: Pfdn5<tm1b(EUCOMM)Wtsi>/Pfdn5<tm1b(EUCOMM)Wtsi>
- Tmem132a: Tmem132a<tm1b(KOMP)Wtsi>/Tmem132a<tm1b(KOMP)Wtsi>
- Scrib: Scrib<tm1b(NCOM)Mfgc>/Scrib<tm1b(NCOM)Mfgc>
- Fus (fused in sarcoma): Fus<tm1.1(KOMP)Vlcg>/Fus<tm1.1(KOMP)Vlcg>
- Rexo1: Rexo1<em1(IMPC)J>/Rexo1<em1(IMPC)J>; Rexo1<em1(IMPC)J>/Rexo1<+>
- Pfdn1 (prefoldin 1): Pfdn1<em1(IMPC)J>/Pfdn1<em1(IMPC)J>
- Chd1: Chd1<tm1b(KOMP)Wtsi>/Chd1<+>
- Csk: Csk<tm2b(EUCOMM)Hmgu>/Csk<tm2b(EUCOMM)Hmgu>
- Clcc1 (chloride channel CLIC-like 1): Clcc1<tm1b(KOMP)Mbp>/Clcc1<tm1b(KOMP)Mbp>
- Med1: Med1<tm3b(EUCOMM)Wtsi>/Med1<tm3b(EUCOMM)Wtsi>
- Eif4h: Eif4h<tm1b(EUCOMM)Wtsi>/Eif4h<tm1b(EUCOMM)Wtsi>
- Krit1: Krit1<tm1.1(KOMP)Vlcg>/Krit1<tm1.1(KOMP)Vlcg>
- Ap2b1 (adaptor-related protein complex 2, beta 1 subunit): Ap2b1<em1(IMPC)J>/Ap2b1<em1(IMPC)J>
- Arhgap31: Arhgap31<em1(IMPC)Bay>/Arhgap31<+>
- Szt2: Szt2<em1(IMPC)Bay>/Szt2<em1(IMPC)Bay>
- Mndal: Mndal<em1(IMPC)Bay>/Mndal<+>
- Laptm4b: Laptm4b<tm1e.1(KOMP)Wtsi>/Laptm4b<tm1e.1(KOMP)Wtsi>
- Sass6: Sass6<em1(IMPC)Bay>/Sass6<em1(IMPC)Bay>
- Sppl3: Sppl3<em1(IMPC)Bay>/Sppl3<em1(IMPC)Bay>
- Piezo2: Piezo2<em2(IMPC)J>/Piezo2<em2(IMPC)J>
- Aimp1: Aimp1<em1(IMPC)Tcp>/Aimp1<em1(IMPC)Tcp>
- Fgf3: Fgf3<tm4b(EUCOMM)Hmgu>/Fgf3<tm4b(EUCOMM)Hmgu>
- Diaph3: Diaph3<tm1b(KOMP)Mbp>/Diaph3<tm1b(KOMP)Mbp>
- Tuba1a: Tuba1a<em1(IMPC)Bay>/Tuba1a<em1(IMPC)Bay>
- Zfat: Zfat<em1(IMPC)Ccpcz>/Zfat<em1(IMPC)Ccpcz>
- Lipt2: Lipt2<em1(IMPC)Bay>/Lipt2<em1(IMPC)Bay>
- Ippk (inositol 1,3,4,5,6-pentakisphosphate 2-kinase): Ippk<tm1b(KOMP)Wtsi>/Ippk<+>; Ippk<tm1b(KOMP)Wtsi>/Ippk<tm1b(KOMP)Wtsi>
- Ndufb5: Ndufb5<em1(IMPC)Bay>/Ndufb5<em1(IMPC)Bay>
- Gnb1l: Gnb1l<em1(IMPC)Tcp>/Gnb1l<+>
- Klb: Klb<em1(IMPC)J>/Klb<em1(IMPC)J>
- Chp1: Chp1<em1(IMPC)Tcp>/Chp1<+>; Chp1<em1(IMPC)Tcp>/Chp1<em1(IMPC)Tcp>
- Ccnq (cyclin Q): Ccnq<tm1.1(KOMP)Vlcg>/Ccnq<+>
- Ranbp1: Ranbp1<tm1b(KOMP)Wtsi>/Ranbp1<tm1b(KOMP)Wtsi>
- Dzip1l: Dzip1l<em1(IMPC)J>/Dzip1l<em1(IMPC)J>
- Cul5: Cul5<tm1.1(KOMP)Vlcg>/Cul5<tm1.1(KOMP)Vlcg>
- Nr6a1 (nuclear receptor subfamily 6, group A, member 1): Nr6a1<tm1b(EUCOMM)Wtsi>/Nr6a1<tm1b(EUCOMM)Wtsi>
- Ift88: Ift88<tm1.1(KOMP)Vlcg>/Ift88<tm1.1(KOMP)Vlcg>
- S100a16: S100a16<em1(IMPC)J>/S100a16<em1(IMPC)J>
- Cpd: Cpd<em1(IMPC)J>/Cpd<em1(IMPC)J>
- Coa5: Coa5<tm1b(KOMP)Wtsi>/Coa5<+>
- Vps37a (vacuolar protein sorting 37A): Vps37a<em1(IMPC)Tcp>/Vps37a<em1(IMPC)Tcp>
- Get1: Get1<tm1.1(KOMP)Vlcg>/Get1<+>
- Zfp609: Zfp609<tm1b(EUCOMM)Hmgu>/Zfp609<tm1b(EUCOMM)Hmgu>
- Crispld2 (cysteine-rich secretory protein LCCL domain containing 2): Crispld2<tm1.1(KOMP)Vlcg>/Crispld2<tm1.1(KOMP)Vlcg>
- Ubn2: Ubn2<em1(IMPC)Tcp>/Ubn2<em1(IMPC)Tcp>; Ubn2<em1(IMPC)Tcp>/Ubn2<+>
- Gjb3: Gjb3<tm1.1(KOMP)Vlcg>/Gjb3<tm1.1(KOMP)Vlcg>
- Junb: Junb<tm1b(EUCOMM)Hmgu>/Junb<tm1b(EUCOMM)Hmgu>
- Pigq: Pigq<tm2b(EUCOMM)Wtsi>/Pigq<tm2b(EUCOMM)Wtsi>
- Abca1: Abca1<tm1b(EUCOMM)Hmgu>/Abca1<tm1b(EUCOMM)Hmgu>
- Plod3: Plod3<tm1.1(KOMP)Wtsi>/Plod3<tm1.1(KOMP)Wtsi>
- Eif4enif1: Eif4enif1<em1(IMPC)Tcp>/Eif4enif1<em1(IMPC)Tcp>
- Phgdh: Phgdh<tm1b(KOMP)Wtsi>/Phgdh<tm1b(KOMP)Wtsi>
- Stxbp1: Stxbp1<tm1b(EUCOMM)Hmgu>/Stxbp1<tm1b(EUCOMM)Hmgu>
- Glmn: Glmn<em1(IMPC)Bay>/Glmn<em1(IMPC)Bay>
- E2f3: E2f3<tm1b(KOMP)Wtsi>/E2f3<tm1b(KOMP)Wtsi>
- Ankmy2: Ankmy2<em1(IMPC)Bay>/Ankmy2<em1(IMPC)Bay>; Ankmy2<em1(IMPC)Bay>/Ankmy2<+>
- Oser1: Oser1<em1(IMPC)Bay>/Oser1<em1(IMPC)Bay>
- Hsf1: Hsf1<tm1.1(KOMP)Vlcg>/Hsf1<tm1.1(KOMP)Vlcg>
- Tead1 (TEA domain family member 1): Tead1<tm1b(KOMP)Wtsi>/Tead1<tm1b(KOMP)Wtsi>
- Polr3gl: Polr3gl<em1(IMPC)Bay>/Polr3gl<em1(IMPC)Bay>
- Xpot: Xpot<tm3b(EUCOMM)Hmgu>/Xpot<tm3b(EUCOMM)Hmgu>
- Zwilch: Zwilch<tm1.1(KOMP)Vlcg>/Zwilch<tm1.1(KOMP)Vlcg>
- Ddx10: Ddx10<em1(IMPC)Bay>/Ddx10<+>

Phenotype: abnormal embryo size
any anomaly in the proportions of embryo compared to littermates (sensu Mus: up to E14, or the completion of organogenesis)
Identifier: MP:0001697
Parent terms: is a abnormal embryonic growth/weight/body size; is a abnormal prenatal body size; is a abnormal embryo morphology
Child terms with annotated genes: decreased embryo size (668); increased embryo size (8)
